microRNA set: L-serine-phosphatidylethanolamine phosphatidyltransferase activity (GO:0106245)
Species: Homo sapiens
Database: miEAA, GO Annotations indirect mature

microRNAs (75):
hsa-miR-377-5p, hsa-miR-6862-5p, hsa-miR-6086, hsa-miR-4695-5p, hsa-miR-185-3p, hsa-miR-6754-5p, hsa-miR-3664-3p, hsa-miR-4441, hsa-miR-6514-3p, hsa-miR-6807-5p, hsa-miR-7977, hsa-miR-4266, hsa-miR-6771-5p, hsa-miR-4257, hsa-miR-2467-3p, hsa-miR-4430, hsa-miR-24-3p, hsa-miR-4508, hsa-miR-211-3p, hsa-miR-4486, hsa-miR-942-5p, hsa-miR-3652, hsa-miR-3612, hsa-miR-383-3p, hsa-miR-6875-3p,
hsa-miR-1229-3p, hsa-miR-3178, hsa-miR-5787, hsa-miR-1321, hsa-miR-4789-3p, hsa-miR-4739, hsa-miR-627-3p, hsa-miR-466, hsa-miR-4492, hsa-miR-3622b-5p, hsa-miR-193b-3p, hsa-miR-548t-5p, hsa-miR-214-5p, hsa-miR-4779, hsa-miR-455-3p, hsa-miR-650, hsa-miR-222-3p, hsa-miR-877-5p, hsa-miR-6516-5p, hsa-miR-1266-5p, hsa-miR-1910-3p, hsa-miR-6813-5p, hsa-miR-4253, hsa-miR-548az-5p, hsa-miR-4643,
hsa-miR-4518, hsa-miR-548n, hsa-miR-6847-3p, hsa-miR-1827, hsa-miR-4267, hsa-miR-6811-3p, hsa-miR-1304-3p, hsa-miR-6511a-5p, hsa-miR-4659a-3p, hsa-miR-6842-3p, hsa-miR-6746-5p, hsa-miR-762, hsa-miR-1915-3p, hsa-miR-4505, hsa-miR-4659b-3p, hsa-miR-6499-3p, hsa-miR-4270, hsa-miR-6771-3p, hsa-miR-4284, hsa-miR-425-3p, hsa-miR-6085, hsa-miR-4498, hsa-miR-5001-5p, hsa-miR-6764-5p, hsa-miR-4756-5p
